Organism: Xenopus tropicalis
Source: Gene Ontology annotations
Aspect: cellular component
Evidence codes: IBA biological aspect of ancestor; IEA electronic annotation

Genes annotated directly (1):
- plekha7 (pleckstrin homology domain containing A7): part of, IBA

Genes annotated directly: part of, IEA (7):
LOC116407760, LOC100492058, pdzd11, LOC116407761, tspan33, LOC116407651, LOC116407762

Further genes annotated to more specific terms (10):
c6, c6.2, c7, c8a, c8b, c8g, c9, prf1, slc25a4, slc25a5

GO term: pore complex
A protein complex providing a discrete opening in a membrane that allows the passage of gases and/or liquids.
Identifier: GO:0046930
Synonyms: pore
Parent terms: is a membrane protein complex
Child terms with annotated genes: membrane attack complex (8); mitochondrial permeability transition pore complex (2)
